synaptic transmission, glutamatergic (GO:0035249)
Caenorhabditis elegans, WormEnrichr library GO Biological Process AutoRIF Predicted zscore

Set type: genes predicted for the term from their co-expression with genes already linked to it

Genes (200):
npr-3 frpr-9 sto-6 F20D6.8 cdka-1 unc-9 pghm-1 snt-4 arrd-17 glb-25 dop-5 nssp-60 nep-21 nanp-1 flp-7 unc-77 unc-1 egl-47 K09E4.4 dmsr-1 ncx-4 glb-23 pdf-1 ckr-2 snn-1
unc-79 unc-41 acy-2 F32B5.7 kvs-1 lgc-46 avr-14 trk-1 mpz-1 cal-4 H01G02.3 rgs-6 clh-2 nlp-18 mfsd-6 lgc-41 F19C6.3 abts-3 egl-21 nep-26 cest-19 cpna-5 npr-25 glc-3 unc-104
K02F2.5 zig-5 dop-1 flp-18 kcnl-1 madd-4 ZC581.9 mgl-3 jip-1 slo-2 dop-3 T12A7.2 T07F12.4 gpcp-1 cah-6 unc-80 nlp-14 clip-1 lgc-39 irk-1 C03H5.6 ckr-1 nlp-8 H10E21.5 prhg-1
tag-180 ser-2 trp-2 nlp-13 exp-2 F28E10.1 unc-17 lim-9 arcp-1 tpan-1 unc-103 lgc-58 npr-18 srsy-2 rbf-1 nlp-99 pde-3 unc-25 gar-2 shl-1 ssr-2 aex-6 rab-37 tbc-16 unc-2
pitp-1 arrd-6 unc-10 mec-1 dgk-5 npr-2 unc-7 glr-5 ilcr-1 twk-17 jnk-1 nrsn-1 sipa-1 cha-1 kcnl-2 lgc-56 cah-2 frpr-18 tom-1 lgc-38 shk-1 kvs-3 F21D12.3 T28D6.5 daf-37
nlp-55 pde-4 H10D18.5 gbb-2 lgc-57 kin-1 rab-3 drn-1 ubc-17 apt-9 ida-1 unc-18 npr-27 unc-58 seb-3 tmem-132 tbc-8 marc-5 C34B4.3 glb-24 aexr-3 cab-1 flp-1 ZK265.7 F58H1.7
W05H12.1 flp-9 dop-2 syd-1 sue-1 rga-6 nca-2 qui-1 frm-8 nep-11 nssp-70 snet-1 sol-1 sto-2 npr-29 F54C9.7 lite-1 cho-1 nssp-80 dmsr-8 shw-1 C26D10.6 gbb-1 kcnl-4 pdfr-1
rimb-1 unc-13 amt-3 VM106R.1 snt-1 pll-1 flp-15 twk-43 gar-1 tyra-3 sbt-1 F25E5.16 sul-2 nrx-1 DH11.5 snt-3 ptl-1 F54G2.1 kcnl-3 npr-16 pde-1 gpa-7 F10E7.9 npr-7 cmk-1
